Organism: Homo sapiens
Source: Enrichr library PheWeb 2019
Set type: genes mapped to variants associated with a trait
Resource: http://pheweb.sph.umich.edu/

Genes (16):
ABCG2, AC007461.1, CDK19, COMMD1, HTR1E, IGSF10, MAP1LC3B2, MTSS1, PAX5, PKD2, PKN2, PODXL, SGCG, SLC8A1, TCL1B, TLE1

Gene set: Gout
